Organism: Homo sapiens
Source: GTRD 20.06 (part 4 of 6)
Method: at least one ChIP-seq meta-cluster of the factor in the promoter, -1000 to +100 bp from the transcription start site

Bound genes, continued:
FEZ2 FGD3 FGD4 FGD5-AS1 FGD5P1 FGD6 FGF12 FGF13 FGF14 FGF17 FGF5 FGF7 FGF8 FGF9 FGFBP2 FGFR1 FGFR1OP2 FGFR2 FGFR3 FGFR3P3 FGFR4 FGGY FGL2 FHAD1 FHAD1-AS1
FHIP1B FHIP2B FHL1 FHL1P1 FHL2 FHOD1 FHOD3 FICD FIG4 FIGN FIGNL1 FILIP1 FIMP1 FIP1L1 FIRRE FIS1 FITM1 FITM2 FIZ1 FJX1 FKBP10 FKBP14 FKBP15 FKBP1A FKBP3
FKBP4 FKBP7 FKBP9 FKTN FKTN-AS1 FLACC1 FLAD1 FLCN FLG-AS1 FLI1 FLII FLJ16779 FLJ42393 FLNC-AS1 FLOT2 FLRT2 FLRT3 FLT1 FLT3 FLT3LG FLVCR2 FLVCR2-AS1 FLYWCH1 FLYWCH2 FMC1
FMC1-LUC7L2 FMN1 FMNL2 FMO2 FMO5 FMR1 FMR1-AS1 FNBP1 FNBP1L FNBP4 FNDC3A FNDC3B FNDC5 FNDC7 FNIP1 FNIP2 FNTA FNTB FOSB FOSL2 FOSL2-AS1 FOXA1 FOXD3-AS1 FOXF2-DT FOXJ2
FOXJ3 FOXK1 FOXK2 FOXL1 FOXL2NB FOXM1 FOXN3 FOXO1 FOXO3 FOXP1 FOXP2 FOXP3 FOXRED1 FOXRED2 FP325332.1 FPGS FPGT FPGT-TNNI3K FRAS1 FRAT1 FREM1 FREM2 FRG1 FRG1-DT FRG1BP
FRG1HP FRMD1 FRMD3 FRMD4B FRMD6 FRMPD1 FRRS1L FRS2 FRS3 FRY FRYL FSAF1 FSBP FSCN1 FSD1 FSD2 FSTL3 FSTL4 FSTL5 FTCDNL1 FTH1P22 FTH1P25 FTH1P6 FTLP18 FTMT
FTO FTSJ3 FTX FUBP1 FUBP3 FUCA1 FUCA2 FUNDC1 FUNDC2 FUS FUT8 FUZ FXN FXYD5 FXYD6P3 FYCO1 FYN FYRD1 FYTTD1 FZD1 FZD2 FZD3 FZD5 FZD6 FZD8
FZR1 G2E3 G3BP1 G3BP1P1 G3BP2 G6PC2 G6PC3 G6PD GAB2 GABARAP GABBR2 GABPA GABPB2 GABRA2 GABRB1 GABRP GABRR1 GACAT1 GAD1 GADD45A GADD45B GADL1 GAK GAL3ST4 GALC
GALE GALK1 GALK2 GALNT10 GALNT11 GALNT12 GALNT14 GALNT16 GALNT17 GALNT2 GALNT7 GALNTL5 GALNTL6 GALR3 GAN GANAB GANC GAPDH GAPDHP16 GAPDHP52 GAPLINC GAPVD1 GAR1 GAR1-DT GAREM1
GAREM2 GARIN2 GARIN4 GARIN5B GARNL3 GARS1 GART GAS2 GAS2L1 GAS5 GAS7 GATA2 GATA6 GATA6-AS1 GATAD2A GATAD2B GATC GATD1 GATD1-DT GBA1 GBA1LP GBA2 GBE1 GBF1 GBP1
GBP2 GBP3 GBP5 GBP6 GBX2 GC GCA GCC2 GCFC2 GCH1 GCHFR GCLM GCM2 GCNT2 GCSAM GCSH GDA GDAP1 GDAP1L1 GDAP2 GDE1 GDF15 GDF5 GDF7 GDF9
GDI2 GDPD1 GDPD2 GDPD5 GEM GEMIN2 GEMIN4 GEMIN6 GET1 GET3 GET4 GFAP GFI1 GFI1B GFM1 GFM2 GFOD2 GFOD3P GFPT1 GFPT2 GFRA2 GFRA3 GFRA4 GFUS GGA1
GGA3 GGCT GGCX GGH GGPS1 GGT1 GGT7 GGTA1 GGTA2P GH1 GHDC GHET1 GHR GHRH GHRHR GHRLOS GID4 GID8 GIGYF1 GIGYF2 GIHCG GIMAP5 GIN1 GINS3 GINS4
GIPC2 GIT1 GIT2 GJA5 GJB1 GJB7 GJC1 GK5 GKAP1 GKN2 GLA GLB1 GLB1L2 GLB1L3 GLCCI1 GLCE GLDC GLG1 GLI1 GLI3 GLI4 GLIDR GLIPR2 GLIS1 GLIS2
GLIS3 GLMN GLMP GLO1 GLOD4 GLRB GLS GLT8D2 GLTP GLUD1P3 GLUL GLYATL1 GLYATL1-AS1 GLYATL1P1 GLYR1 GM2A GMCL1 GMCL1P2 GMCL2 GMEB1 GMEB2 GMFB GMNC GMPPB GMPR
GMPR2 GMPS GNA12 GNA14 GNA15-DT GNAI1 GNAI3 GNAL GNAQ GNAS GNAT2 GNAZ GNB1 GNB1L GNB2 GNE GNG12-AS1 GNG2 GNG3 GNG5 GNL1 GNL2 GNL2P1 GNPAT GNPDA2
GNPTG GNS GOLGA1 GOLGA2 GOLGA2P10 GOLGA3 GOLGA4-AS1 GOLGA5 GOLGA8B GOLIM4 GOLM1 GOLPH3L GOLT1B GON4L GON7 GOPC GORAB GORAB-AS1 GORASP2 GOSR1 GOSR2 GOT1 GOT1-DT GP6 GPAA1
GPALPP1 GPAM GPAT3 GPAT4 GPATCH11 GPATCH2 GPATCH2L GPATCH3 GPATCH4 GPATCH8 GPBP1 GPBP1L1 GPC1 GPC2 GPC3 GPC6 GPD2 GPER1 GPHN GPHRA GPI GPN2 GPN2-AS1 GPN3 GPNMB
GPR107 GPR137 GPR155 GPR157 GPR160 GPR161 GPR176 GPR176-DT GPR199P GPR35 GPR39 GPRC5A GPRC5B GPRC5C GPRC5D-AS1 GPRIN2 GPS1 GPS2 GPSM2 GPT GPX1 GPX2 GPX4 GPX8 GRAMD1A
GRAMD1B GRAMD2B GRAMD4 GRAP2 GRB10 GRB2 GREB1L GREP1 GRHL2 GRHL3 GRHPR GRIA2 GRID2 GRID2IP GRIK1-AS3 GRIK2 GRIK4 GRIN1 GRIN2B GRIN2C GRIN3B GRINA GRIP1 GRIP2 GRK2
GRK3 GRK3-AS1 GRK4 GRK5-AS1 GRK6 GRM7 GRM7-AS3 GRM8 GRN GRPEL1 GRPEL2 GRSF1 GRWD1 GRXCR2 GS1-24F4.2 GSAP GSDME GSE1 GSG1 GSK3A GSK3B GSKIP GSPT1 GSS GSTA4
GSTCD GSTM3 GSTM4 GSTM5 GSTO1 GSTT4 GSTZ1 GSX1 GTF2A1 GTF2A1-AS1 GTF2B GTF2E2 GTF2F1 GTF2F2 GTF2H1 GTF2H3 GTF2H4 GTF2H5 GTF2I GTF2IP12 GTF2IRD1 GTF2IRD1P1 GTF3A GTF3C1 GTF3C2
GTF3C2-AS2 GTF3C3 GTF3C5 GTF3C6 GTPBP1 GTPBP2 GTPBP3 GTPBP6 GTPBP8 GTSE1 GTSE1-DT GTSF1 GTSF1L GUCA2A GUCD1 GUCY2GP GUF1 GUK1 GULP1 GUSB GUSBP1 GUSBP11 GUSBP12 GVQW3 GXYLT1
GXYLT2 GYG1 GYS1 GZF1 H1-10 H1-9P H2AC15 H2AC17 H2AC20 H2AC21 H2AC25 H2AC7 H2AX H2AZ1 H2AZ2 H2AZ2-DT H2AZP7 H2BC15 H2BC17 H2BC18 H2BC20P H2BC21 H2BC7 H2BC9 H2BP6
H3-3A H3-3B H3C12 H3C4 H3C6 H3C7 H3P29 H3P33 H3P42 H4C1 H4C13 H4C16 H4C2 H4C3 H4C5 H4C8 H4P1 H6PD HABP2 HACD1 HACD2 HACD3 HACE1 HACL1 HACL2
HADH HADHA HADHB HAGH HAGHL HAL HAMP HAPLN1 HAPLN2 HAPSTR1 HARS1 HARS2 HAS2-AS1 HASPIN HAUS2 HAUS3 HAUS4 HAUS5 HAUS5-DT HAUS6 HAUS7 HAUS8 HAVCR2 HAX1 HBEGF
HBP1 HBS1L HBZP1 HCAR1 HCFC1R1 HCFC2 HCG15 HCG18 HCG27 HCN3 HCRTR1 HDAC1 HDAC11 HDAC11-AS1 HDAC2 HDAC3 HDAC4 HDAC5 HDAC7 HDAC8 HDAC9 HDC HDDC3 HDGF HDGFL3
HDIP1 HDLBP HDX HEATR1 HEATR4 HEATR5A HEATR5A-DT HEATR5B HEATR6 HEATR9 HEBP2 HECA HECTD1 HECTD3 HECW1 HECW2 HECW2-AS1 HELB HELLS HELQ HELZ HELZ2 HEMK2 HEPACAM HERC1
HERC3 HERC5 HERC6 HERPUD1 HERPUD2 HERPUD2-AS1 HES4 HES6 HEXA HEXB HEXD HEXIM1 HEXIM2 HEY1 HEY2 HGH1 HGS HHAT HHIP HIBADH HIBCH HID1 HIF1A HIF1AN HIF3A
HIGD1A HIGD2B HIKESHI HILPDA HILPDA-AS1 HINT1 HINT2 HIP1R HIPK1 HIPK1-AS1 HIRAP1 HIRIP3 HIST1H3B HIVEP2 HIVEP3 HJURP HJV HK1 HK2 HK2-DT HK3 HLA-DRA HLA-L HLF HLMR1
HLTF HM13 HM13-AS1 HM13-IT1 HMBOX1 HMCES HMCN1 HMCN2 HMG20A HMGA1 HMGA2 HMGA2-AS1 HMGB1 HMGB1P13 HMGB1P31 HMGB2 HMGB3 HMGB3P21 HMGB3P28 HMGB4 HMGCL HMGCR HMGCS1 HMGN1 HMGN2P22
HMGN3-AS1 HMGN4 HMGN5 HMGXB3 HMGXB4 HMMR HMOX1 HMSD HMX3 HNF1B HNF4G HNMT HNRNPA1 HNRNPA1P33 HNRNPA1P70 HNRNPA2B1 HNRNPA3 HNRNPA3P12 HNRNPA3P14 HNRNPA3P8 HNRNPAB HNRNPD HNRNPDL HNRNPDLP1 HNRNPDLP3
HNRNPH1 HNRNPH2 HNRNPH3 HNRNPK HNRNPL HNRNPLL HNRNPM HNRNPR HNRNPU HNRNPUL1 HNRNPUL2 HNRNPUL2-BSCL2 HOMER1 HOMER2 HOMER3 HOMEZ HOOK2 HOOK3 HOPX HOXA-AS3 HOXA1 HOXA11-AS HOXA13 HOXA3 HOXA4
HOXA5 HOXA6 HOXA7 HOXA9 HOXB3 HOXB5 HOXC12 HOXC13 HOXC4 HOXD1 HOXD10 HOXD9 HP1BP3 HPD HPDL HPF1 HPRT1 HPS1 HPS3 HPS4 HPS5 HPS6 HPSE HR HRAS
HRC HRCT1 HRH4 HRK HS1BP3-IT1 HS2ST1 HS3ST5 HS6ST2 HSBP1 HSCB HSD17B11 HSD17B12 HSD17B14 HSD17B3 HSD17B4 HSD17B6 HSD17B7 HSD17B7P2 HSD3B1 HSD3B2 HSD52 HSDL1 HSDL2 HSF2 HSH2D
HSP90AA1 HSP90AB1 HSP90AB2P HSP90AB5P HSP90B1 HSP90B2P HSPA12A HSPA13 HSPA14 HSPA1A HSPA1B HSPA1L HSPA2 HSPA4 HSPA4L HSPA5 HSPA6 HSPA8 HSPA9 HSPB1 HSPB3 HSPB6 HSPB7 HSPB8 HSPB9
HSPBAP1 HSPD1 HSPE1 HSPE1P26 HSPE1P27 HSPG2 HSPH1 HTATSF1 HTR1D HTR2B HTR3A HTR5A HTR7P1 HTRA2 HTT HUNK HUS1 HVCN1 HYAL3 HYCC1 HYCC2 HYI HYOU1 HYPK IAH1
IARS1 IBTK ICA1L ICAM1 ICAM2 ICE1 ICE2 ID1 ID2 ID2-AS1 IDE IDH1 IDH1-AS1 IDH3A IDH3B IDH3G IDI1 IDI2-AS1 IDO1 IER2 IFFO2 IFI16 IFI27L1 IFI35 IFI6
IFIH1 IFIT2 IFIT3 IFIT5 IFITM2 IFITM3 IFITM9P IFNA17 IFNA7 IFNAR1 IFNG-AS1 IFNGR1 IFNL4P1 IFNLR1 IFRD1 IFT122 IFT140 IFT172 IFT20 IFT22 IFT25 IFT27 IFT38 IFT46 IFT52
IFT54 IFT56 IFT57 IFT70A IFT70B IFT74 IFT80 IFT81 IFTAP IGBP1P5 IGDCC3 IGDCC4 IGF1R IGF2 IGF2BP1 IGF2BP2 IGF2BP2-AS1 IGF2BP3 IGF2R IGFBP3 IGFBP6 IGFL4 IGFLR1 IGHD1-1 IGHD2-15
IGHV1-2 IGHV1-67 IGHV1OR15-9 IGHV3-32 IGHV3-38 IGHV3-52 IGHV3-64 IGHV3-65 IGHV3-73 IGHV3-76 IGHV4-30-2 IGHV5-78 IGHVIII-2-1 IGHVIII-25-1 IGHVIII-26-1 IGHVIII-82 IGKC IGKJ3 IGKJ4 IGKJ5 IGKV1D-43 IGKV2-36 IGKV2D-30 IGKV2D-40 IGKV3-7
IGKV6D-41 IGLC4 IGLV1-44 IGLV1-47 IGLV2-33 IGLV2-8 IGLV3-9 IGLV4-3 IGLV5-45 IGLVV-66 IGLVVII-41-1 IGSF11 IGSF21 IGSF22 IGSF23 IGSF3 IGSF9 IGSF9B IHO1 IK IKBIP IKBKB-DT IKBKE IKZF1 IKZF2
IKZF4 IKZF5 IL11RA IL15 IL17D IL17RA IL17RC IL17RE IL1B IL1R1 IL1R2 IL1RAP IL20RB IL21R-AS1 IL23A IL2RA IL31RA IL33R IL34 IL36G IL36RN IL38 IL4I1 IL4R IL5
IL5RA IL6 IL6ST IL6ST-DT IL7 IL9RP5 ILDR1 ILF2 ILF2P1 ILF3 ILF3-DT ILK ILKAP ILRUN ILRUN-AS1 IMMP1L IMMP2L IMMT IMP3P1 IMP4 IMPA1 IMPA2 IMPACT IMPDH2 INAVA
ING3 ING4 ING5 INHA INHBB INHBC INIP INKA2 INMT INMT-MINDY4 INO80 INO80B INO80B-WBP1 INO80C INO80E INPP1 INPP4A INPP4B INPP5B INPP5F INSC INSIG2 INSM2 INSYN1 INSYN2A
INTS1 INTS10 INTS11 INTS12 INTS13 INTS14 INTS2 INTS3 INTS4 INTS6 INTS6-AS1 INTS6L INTS7 INTS8 INTS9 INTU INVS IP6K1 IPCEF1 IPO11 IPO13 IPO4 IPO5 IPO7 IPO8
IPPK IQCF1 IQCH IQCH-AS1 IQCK IQGAP1 IQGAP2 IQSEC1 IRAG1-AS1 IRAK1 IRAK2 IRAK3 IREB2 IRF1 IRF2BP1 IRF2BPL IRF3 IRF5 IRF9 IRGQ IRS1 IRX3 IRX6 ISCA2 ISCU
ISG15 ISG20 ISG20L2 ISL1 ISL1-DT ISL2 ISM2 ISOC1 ISOC2 IST1 ISY1 ISY1-RAB43 ITCH ITFG1 ITFG2 ITFG2-AS1 ITGA1 ITGA3 ITGA4 ITGA5 ITGA7 ITGA8 ITGAM ITGAX ITGB1
ITGB1-DT ITGB1BP1 ITGB2 ITGB2-AS1 ITGB3 ITGB3BP ITGB5 ITGB6 ITGB7 ITGB8 ITIH1 ITIH4 ITIH4-AS1 ITIH6 ITK ITM2B ITPA ITPK1 ITPKB ITPKB-IT1 ITPKC ITPR1 ITPR1-DT ITPR3 ITPRID1
ITPRID2 ITPRIP ITPRIPL2 ITSN1 IVD IWS1 JADE2 JAG1 JAG2 JAGN1 JAK1 JAK2 JAKMIP2 JAM3 JAML JARID2 JARID2-AS1 JAZF1 JCAD JKAMP JMJD1C JMJD1C-AS1 JMJD6 JMJD7 JMJD7-PLA2G4B
JMJD8 JMY JOSD1 JOSD2 JPH2 JPH4 JPT1 JPX JSRP1 JTB JTB-DT JUN JUP KALRN KANK1 KANK2 KANK4 KANSL1 KANSL1-AS1 KANSL1L KANSL2 KANSL3 KARS1 KASH5 KAT2A
KAT5 KAT6A KAT6B KAT7 KAT8 KATNA1 KATNAL1 KATNIP KAZALD1 KAZALD1-DT KAZN KBTBD11-AS1 KBTBD11-OT1 KBTBD12 KBTBD2 KBTBD3 KBTBD6 KBTBD6-DT KC6 KCMF1 KCNA2 KCNA3 KCNAB1 KCNAB1-AS1 KCNB1
KCNC1 KCNC3 KCNC4 KCND3 KCND3-AS1 KCNG3 KCNH2 KCNH3 KCNH7-AS1 KCNH8 KCNIP1 KCNIP1-OT1 KCNIP2 KCNIP2-AS1 KCNIP4 KCNJ10 KCNJ11 KCNJ16 KCNJ2 KCNJ2-AS1 KCNJ5-AS1 KCNK9 KCNMA1 KCNMA1-AS1 KCNMA1-AS2
KCNMB1 KCNMB2 KCNMB4 KCNN2 KCNN4 KCNQ1 KCNQ2 KCNQ5 KCNS1 KCNS3 KCNT1 KCTD1 KCTD10 KCTD13 KCTD16 KCTD18 KCTD2 KCTD20 KCTD21-AS1 KCTD3 KCTD5 KCTD7 KCTD8 KCTD9 KDELR1
KDELR2 KDM1A KDM2A KDM2B KDM3A KDM3B KDM4A KDM4C KDM4D KDM5B KDM6A KDM8 KDSR KDSR-DT KEAP1 KEL KGD4 KHDC1 KHDC1-AS1 KHDC4 KHDRBS1 KHDRBS3 KHNYN KHSRP KIAA0319
KIAA0319L KIAA0586 KIAA0753 KIAA0825 KIAA1191 KIAA1217 KIAA1328 KIAA1549L KIAA1671-AS1 KIAA1755 KIAA1958 KIAA2012 KIAA2012-AS1 KIAA2013 KICS2 KIDINS220 KIF12 KIF13B KIF17 KIF18A KIF19 KIF1A KIF1B KIF20A KIF21B
KIF22 KIF23 KIF23-AS1 KIF25 KIF26B KIF27 KIF2C KIF3B KIF3C KIF5C KIF6 KIF9 KIFC1 KIFC3 KIN KIR3DL1 KIRREL1 KIT KIZ KLC1 KLC2 KLF13 KLF14 KLF16 KLF18
KLF2 KLF4 KLF4P1 KLF5 KLF7 KLHDC10 KLHDC8B KLHL11 KLHL13 KLHL14 KLHL17 KLHL20 KLHL21 KLHL22 KLHL24 KLHL27 KLHL28 KLHL29 KLHL32 KLHL36 KLHL40 KLHL41 KLHL42 KLHL5 KLHL6
KLHL6-AS1 KLHL7 KLHL8 KLHL9 KLK11 KLK4 KLK8 KLRG1 KMT2A KMT2C KMT2D KMT2E KMT5A KMT5B KMT5C KNL1 KNSTRN KNTC1 KPNA1 KPNA2 KPNA3 KPNA4 KPNA6 KPNA7 KPNB1
KPNB1P1 KPTN KRABD1 KRABD2 KRABD3 KRABD5 KRCC1 KREMEN1 KREMEN2 KRIT1 KRR1 KRT10 KRT14 KRT15 KRT16 KRT17 KRT18 KRT18P13 KRT18P29 KRT18P3 KRT18P46 KRT18P52 KRT18P55 KRT19 KRT19P2
KRT19P3 KRT26 KRT36 KRT39 KRT40 KRT42P KRT5 KRT7 KRT7-AS KRT77 KRT85 KRT87P KRT8P35 KRTAP19-1 KRTAP2-3 KRTAP2-4 KRTAP20-1 KRTAP20-3 KRTAP3-1 KRTAP4-3 KRTAP5-14P KRTAP5-AS1 KRTAP9-10P KRTAP9-3 KRTAP9-4
KRTAP9-8 KRTCAP3 KSR1 KTN1 KTN1-AS1 KU-MEL-3 KXD1 KY KYAT1 KYAT3 L1CAM L34079.2 L3MBTL2 L3MBTL4 LACC1 LACTB LACTB2-AS1 LAGE3 LAIR1 LAMA1 LAMA3 LAMA4 LAMA5 LAMB1 LAMB3
LAMB4 LAMC1 LAMTOR4 LAMTOR5-AS1 LANCL1 LANCL2 LAP3 LAPTM4A LARGE-AS1 LARGE1 LARGE2 LARP1 LARP4 LARP4B LARP7 LARS1 LARS2 LAS1L LASP1 LAT2 LATS1 LATS2 LAX1 LAYN LBH
LBHD1 LBR LBX1 LCA5 LCDR LCE2A LCE3A LCE3D LCEP2 LCLAT1 LCMT1-AS1 LCN10 LCN2 LCOR LCORL LCP1 LCP2 LCT LCTL LDAF1 LDAH LDB2 LDHA LDHB LDHBP1
LDLRAD3 LDLRAD4 LECT2 LEF1 LEF1-AS1 LEMD2 LEMD3 LENG1 LEO1 LEPROTL1 LERFS LETM1 LETM2 LETMD1 LFNG LGALS1 LGALS13 LGALS3BP LGALS4 LGALS8 LGI4 LGMN LGR4 LGR6 LHB
LHFPL2 LHFPL3-AS1 LHFPL6 LHFPL7 LHPP LHX1 LHX2 LHX2-AS1 LHX3 LHX6 LIAS LIAT1 LIFR LIG1 LIG3 LILRA4 LILRA5 LILRB1 LILRB5 LIMA1 LIMCH1 LIMD1 LIMD2 LIME1 LIMK2
LIMS1 LIMS1-AS1 LIMS2 LIN37 LIN54 LIN7B LIN7C LINC-PINT LINC00106 LINC00174 LINC00216 LINC00240 LINC00305 LINC00316 LINC00327 LINC00339 LINC00347 LINC00362 LINC00410 LINC00426 LINC00463 LINC00466 LINC00469 LINC00472 LINC00486
LINC00487 LINC00500 LINC00501 LINC00506 LINC00513 LINC00520 LINC00539 LINC00563 LINC00578 LINC00583 LINC00589 LINC00592 LINC00604 LINC00607 LINC00609 LINC00632 LINC00635 LINC00639 LINC00641 LINC00652 LINC00654 LINC00656 LINC00658 LINC00659 LINC00661
LINC00662 LINC00665 LINC00667 LINC00689 LINC00690 LINC00852 LINC00853 LINC00856 LINC00868 LINC00869 LINC00877 LINC00879 LINC00886 LINC00906 LINC00907 LINC00917 LINC00928 LINC00937 LINC00939 LINC00941 LINC00945 LINC00964 LINC00971 LINC00989 LINC01003
LINC01007 LINC01010 LINC01053 LINC01066 LINC01082 LINC01089 LINC01091 LINC01109 LINC01111 LINC01115 LINC01121 LINC01126 LINC01128 LINC01132 LINC01134 LINC01140 LINC01169 LINC01176 LINC01177 LINC01210 LINC01229 LINC01235 LINC01250 LINC01255 LINC01266
LINC01270 LINC01275 LINC01278 LINC01305 LINC01322 LINC01333 LINC01339 LINC01348 LINC01353 LINC01359 LINC01362 LINC01376 LINC01391 LINC01393 LINC01395 LINC01409 LINC01410 LINC01411 LINC01416 LINC01419 LINC01426 LINC01427 LINC01441 LINC01443 LINC01444
LINC01445 LINC01449 LINC01465 LINC01474 LINC01483 LINC01490 LINC01497 LINC01500 LINC01505 LINC01506 LINC01507 LINC01524 LINC01535 LINC01541 LINC01547 LINC01549 LINC01550 LINC01558 LINC01562 LINC01563 LINC01581 LINC01586 LINC01587 LINC01592 LINC01600
LINC01612 LINC01613 LINC01614 LINC01625 LINC01627 LINC01635 LINC01641 LINC01679 LINC01682 LINC01697 LINC01703 LINC01730 LINC01744 LINC01748 LINC01751 LINC01753 LINC01755 LINC01756 LINC01757 LINC01770 LINC01775 LINC01777 LINC01778 LINC01779 LINC01783
LINC01802 LINC01840 LINC01844 LINC01852 LINC01885 LINC01886 LINC01888 LINC01890 LINC01892 LINC01898 LINC01910 LINC01913 LINC01914 LINC01915 LINC01923 LINC01926 LINC01931 LINC01950 LINC01960 LINC01962 LINC01969 LINC01970 LINC01978 LINC01987 LINC01999
LINC02015 LINC02018 LINC02022 LINC02024 LINC02025 LINC02026 LINC02028 LINC02029 LINC02033 LINC02050 LINC02056 LINC02080 LINC02098 LINC02101 LINC02104 LINC02111 LINC02112 LINC02139 LINC02166 LINC02168 LINC02172 LINC02181 LINC02186 LINC02199 LINC02200
LINC02202 LINC02209 LINC02210 LINC02210-CRHR1 LINC02232 LINC02236 LINC02240 LINC02253 LINC02260 LINC02272 LINC02276 LINC02280 LINC02287 LINC02288 LINC02289 LINC02291 LINC02318 LINC02324 LINC02328 LINC02343 LINC02346 LINC02352 LINC02360 LINC02363 LINC02366
LINC02367 LINC02375 LINC02389 LINC02391 LINC02404 LINC02408 LINC02410 LINC02418 LINC02420 LINC02421 LINC02440 LINC02443 LINC02453 LINC02454 LINC02471 LINC02473 LINC02482 LINC02483 LINC02493 LINC02506 LINC02523 LINC02530 LINC02537 LINC02541 LINC02560
LINC02583 LINC02587 LINC02603 LINC02607 LINC02609 LINC02613 LINC02614 LINC02615 LINC02617 LINC02620 LINC02624 LINC02667 LINC02682 LINC02684 LINC02688 LINC02709 LINC02712 LINC02723 LINC02729 LINC02731 LINC02753 LINC02762 LINC02763 LINC02772 LINC02777
LINC02809 LINC02824 LINC02846 LINC02848 LINC02860 LINC02863 LINC02872 LINC02873 LINC02880 LINC02891 LINC02901 LINC02909 LINC02930 LINC02931 LINC02932 LINC02947 LINC02965 LINC02971 LINC02980 LINC02985 LINC02987 LINC02995 LINC03002 LINC03007 LINC03011
LINC03013 LINC03014 LINC03015 LINC03018 LINC03022 LINC03042 LINC03048 LINC03052 LINC03062 LINC03065 LINC03099 LINC03103 LINC03109 LINC03125 LINC03133 LINC03143 LINC03146 LINC03152 LINC03236 LINGO1 LINGO1-AS1 LINGO1-AS3 LINGO2 LINGO4 LIPA
LIPC LIPH LIPI LIPT2 LIPT2-AS1 LITATS1 LIX1L-AS1 LKAAEAR1 LLGL2 LLPH LLPH-DT LMAN1L LMAN2 LMBR1 LMBR1L LMBRD1 LMBRD2 LMCD1 LMF1 LMNA LMNB1 LMNB2 LMNTD1 LMO1 LMO3
LMO7 LMOD2 LMOD3 LMTK1 LMTK2 LNC-LBCS LNCATV LNCMB1 LNCTAM34A LNP1 LNPK LNX1 LNX1-AS1 LNX1-AS2 LOC100128079 LOC100128993 LOC100130548 LOC100130612 LOC100130714 LOC100131041 LOC100131425 LOC100131496 LOC100132834 LOC100271832 LOC100287148
LOC100287498 LOC100287792 LOC100288097 LOC100288590 LOC100289091 LOC100418723 LOC100418961 LOC100419058 LOC100419318 LOC100419319 LOC100419503 LOC100419562 LOC100419641 LOC100419700 LOC100419704 LOC100419739 LOC100419775 LOC100419806 LOC100420532 LOC100420540 LOC100420680 LOC100420742 LOC100420790 LOC100420801 LOC100420872
LOC100420899 LOC100420944 LOC100421028 LOC100421160 LOC100421273 LOC100421402 LOC100421673 LOC100421751 LOC100422317 LOC100422399 LOC100422418 LOC100506271 LOC100506551 LOC100506869 LOC100507053 LOC100507250 LOC100507562 LOC100533631 LOC100533643 LOC100533667 LOC100533669 LOC100631243 LOC100996437 LOC101060021 LOC101926907
LOC101926948 LOC101926956 LOC101927141 LOC101927358 LOC101927434 LOC101927557 LOC101927572 LOC101927609 LOC101927661 LOC101927687 LOC101927908 LOC101927993 LOC101928008 LOC101928014 LOC101928016 LOC101928053 LOC101928417 LOC101928450 LOC101928782 LOC101928796 LOC101928844 LOC101928855 LOC101928924 LOC101928937 LOC101929270
LOC101929308 LOC101929473 LOC101929488 LOC101929494 LOC101929538 LOC101929566 LOC101929609 LOC102546299 LOC102723413 LOC102723536 LOC102723566 LOC102723690 LOC102723834 LOC102723838 LOC102723896 LOC102724019 LOC102724087 LOC102724178 LOC102724929 LOC105274304 LOC105369147 LOC105369167 LOC105369187 LOC105369885 LOC105369908
LOC105370047 LOC105370169 LOC105370645 LOC105370777 LOC105370792 LOC105370829 LOC105370921 LOC105370993 LOC105371046 LOC105371062 LOC105371083 LOC105371200 LOC105371574 LOC105371773 LOC105371789 LOC105371887 LOC105371956 LOC105372035 LOC105372040 LOC105372058 LOC105372107 LOC105372165 LOC105372705 LOC105372753 LOC105372969
LOC105372988 LOC105373220 LOC105373346 LOC105373390 LOC105373888 LOC105374041 LOC105374780 LOC105375115 LOC105375297 LOC105375341 LOC105375366 LOC105375635 LOC105375743 LOC105375826 LOC105375971 LOC105376219 LOC105376314 LOC105376944 LOC105377043 LOC105377134 LOC105377155 LOC105377205 LOC105377253 LOC105377261 LOC105377366
LOC105377858 LOC105378333 LOC105378464 LOC105378482 LOC105379109 LOC107984322 LOC107984399 LOC107984643 LOC107984948 LOC107985101 LOC107985126 LOC107985532 LOC107985579 LOC107985645 LOC107985792 LOC107986178 LOC107986277 LOC107986448 LOC107986777 LOC107986822 LOC107986951 LOC107987014 LOC110467522 LOC110467523 LOC112267992
LOC117779438 LOC121627959 LOC122526780 LOC124900183 LOC124900192 LOC124900217 LOC124900219 LOC124900226 LOC124900238 LOC124900239 LOC124900243 LOC124900257 LOC124900275 LOC124900285 LOC124900293 LOC124900297 LOC124900299 LOC124900313 LOC124900315 LOC124900328 LOC124900339 LOC124900343 LOC124900419 LOC124900431 LOC124900440
LOC124900462 LOC124900463 LOC124900471 LOC124900476 LOC124900516 LOC124900525 LOC124900531 LOC124900535 LOC124900559 LOC124900564 LOC124900886 LOC124901037 LOC124901075 LOC124901405 LOC124901509 LOC124901635 LOC124901861 LOC124901990 LOC124902100 LOC124902101 LOC124902108 LOC124902280 LOC124902629 LOC124902752 LOC124902769
LOC124902847 LOC124902860 LOC124902923 LOC124903026 LOC124903094 LOC124903101 LOC124903256 LOC124903372 LOC124903422 LOC124903436 LOC124903437 LOC124903931 LOC124904116 LOC124904137 LOC124904154 LOC124904381 LOC124904441 LOC124904546 LOC124904642 LOC124904686 LOC124904732 LOC124904795 LOC124904808 LOC124904812 LOC124904813
LOC124904880 LOC124904882 LOC124904890 LOC124904917 LOC124905012 LOC124905150 LOC124905170 LOC124905349 LOC124906135 LOC124906195 LOC124906209 LOC124906377 LOC124906380 LOC124906685 LOC124906892 LOC124907725 LOC124908058 LOC124908064 LOC124909496 LOC127814295 LOC283038 LOC284788 LOC284798 LOC347097 LOC388282
LOC389199 LOC400622 LOC645482 LOC646012 LOC729532 LOC730098 LOC730338 LOC780529 LONP2 LONRF1 LONRF3 LORICRIN LOXL1 LOXL1-AS1 LOXL2 LOXL2-AS1 LOXL3 LPAL2 LPAR6 LPCAT3 LPGAT1 LPGAT1-AS1 LPIN2 LPIN3 LPO
LPP LPXN LRATD1 LRBA LRCH3 LRCH4 LRFN3 LRFN4 LRFN5 LRIF1 LRIG1 LRIG2 LRIG2-DT LRIG3 LRIG3-DT LRMDA LRP1 LRP10 LRP11 LRP11-AS1 LRP1B LRP2 LRP2BP LRP3 LRP8
LRPPRC LRR1 LRRC1 LRRC14 LRRC17 LRRC23 LRRC27 LRRC28 LRRC3-DT LRRC30 LRRC31 LRRC36 LRRC37A14P LRRC37A3 LRRC37A5P LRRC37B LRRC39 LRRC40 LRRC41 LRRC46 LRRC47 LRRC49 LRRC4C LRRC52 LRRC52-AS1
LRRC56 LRRC57 LRRC58 LRRC59 LRRC63 LRRC7 LRRC7-AS1 LRRC74B LRRC75B LRRC78P LRRC8A LRRC8B LRRC8D LRRC8E LRRC9 LRRCC1 LRRD1 LRRFIP2 LRRIQ3 LRRK1 LRRK2 LRRN1 LRRN3 LRRN4 LRSAM1
LRTM1 LRTM2 LRWD1 LSAMP LSG1 LSM10 LSM12 LSM14A LSM14B LSM3 LSM5 LSM8 LSMEM1 LSP1 LSR LTA4H LTB LTB4R LTB4R2 LTBP1 LTBP3 LTBP4 LTC4S LTK LTN1
LTO1 LUC7L LUC7L2 LUC7L3 LUCAT1 LURAP1L LURAP1L-AS1 LUZP1 LY6G5C LY6H LYLDT1 LYPD5 LYPD6 LYPLA1 LYPLA2 LYPLAL1 LYPLAL1-DT LYRM1 LYRM2 LYRM4-AS1 LYRM7 LYRM9 LYSET LYSMD1 LYSMD4
LYST LYST-AS1 LZIC LZTFL1 LZTR1 LZTS1 LZTS2 LZTS3 M1AP MAB21L3 MACF1 MACO1 MACROD1 MACROD2 MACROD2-IT1 MACROH2A1 MAD1L1 MAD2L1BP MAD2L2 MADCAM1 MADD MAEA MAEL MAF MAFB
MAFF MAFG MAFK MAGEA8 MAGI1 MAGI2 MAGI2-AS3 MAGOH MAGOHB MAIP1 MALAT1 MALL MAMDC2 MAMDC2-AS1 MAMDC4 MAMLD1 MAMSTR MAN1C1 MAN2A2 MAN2B1 MAN2B2 MAN2C1 MANBA MANBAL MANCR
MANEA MANEA-DT MANEALP1 MANSC1 MAOA MAP1B MAP1LC3A MAP1LC3B MAP1S MAP2 MAP2K1 MAP2K3 MAP2K4 MAP2K4P1 MAP2K5 MAP2K7 MAP3K1 MAP3K10 MAP3K11 MAP3K12 MAP3K13 MAP3K2 MAP3K2-DT MAP3K20 MAP3K3
MAP3K4 MAP3K4-AS1 MAP3K5 MAP3K6 MAP3K7 MAP3K7CL MAP3K8 MAP3K9 MAP4K1 MAP4K2 MAP4K3 MAP4K3-DT MAP4K4 MAP4K5 MAP6 MAP6D1 MAP7 MAP7D1 MAP7D3 MAPK1 MAPK10 MAPK10-AS1 MAPK11 MAPK1IP1L MAPK4
MAPK6-DT MAPK7 MAPK8IP1 MAPK8IP3 MAPK9 MAPKAP1 MAPKAPK2 MAPKAPK5 MAPKAPK5-AS1 MAPKBP1 MAPRE2 MAPT MARCHF1 MARCHF10 MARCHF2 MARCHF5 MARCHF6 MARCHF7 MARCHF8 MARCHF9 MARCKS MARF1 MARK1 MARK2 MARK2P12
MARK3 MARK4 MARS1 MARVELD1 MASP1 MAST2 MAST4 MASTL MAT2A MATCAP2 MATN2 MATN4 MATR3 MAU2 MAVS MAX MAZ MB MBD3 MBD5 MBD6 MBIP MBL1P MBL2 MBNL1
MBNL3 MBOAT1 MBOAT2 MBOAT7 MBP MBTD1 MC1R MC2R MC3R MC5R MCAM MCAT MCC MCCC1 MCCC2 MCEE MCF2 MCF2L2 MCFD2 MCHR1 MCIDAS MCL1 MCM10 MCM2 MCM3
MCM3AP MCM4 MCM5 MCM6 MCM7 MCM8 MCM8-AS1 MCM9 MCMBP MCOLN1 MCOLN2 MCOLN3 MCPH1 MCRIP2 MCTP1 MCTS1 MCTS2 MCUB MDC1 MDFIC MDFIC2 MDGA2 MDH1 MDH1B MDH2
MDM2 MDS2 ME2 MEAF6 MEAK7 MECOM MECP2 MECR MED10 MED11 MED12 MED12L MED13 MED13L MED14 MED15 MED16 MED17 MED18 MED20 MED21 MED22 MED23 MED24 MED25
MED26 MED28P6 MED29 MED30 MED31 MED4 MED6 MED7 MED8 MEDAG MEF2C MEF2C-AS1 MEF2C-AS2 MEG3 MEGF10 MEGF11 MEGF8 MEI1 MEIG1 MEIKIN MEIOB MEIS1 MEIS2 MEIS3 MELK
MELTF MEMO1 MEOX1 MEOX2 MEPCE MERTK MESD MEST MET METAP1 METAP1D METAP2 Metazoa_SRP METRN METRNL METTL1 METTL15 METTL17 METTL21A METTL22 METTL25 METTL25B METTL26 METTL2B METTL3
METTL4 METTL5 METTL6 METTL8 METTL9 MEX3C MFAP1 MFAP2 MFAP4 MFAP5 MFF MFF-DT MFGE8 MFHAS1 MFNG MFSD11 MFSD2B MFSD6 MFSD8 MGA MGAM2 MGARP MGAT1 MGAT2 MGAT4D
MGAT5 MGAT5B MGC12916 MGC16275 MGLL MGME1 MGP MGRN1 MGST2 MGST3 MHENCR MIA2 MIA2-AS1 MIB1 MIB2 MICAL2 MICAL3 MICALL2 MICOS10 MICOS10-DT MICU1 MICU2 MID1 MID1IP1 MIDEAS
MIDEAS-AS1 MIEF1 MIEF2 MIER1 MIER3 MIF MIF4GD MIF4GD-DT MIGA2 MILIP MILR1 MIMS2 MIMT1 MINDY1 MINDY2 MINDY2-DT MINPP1 MIOS MIPEP MIPEPP3 MIR100HG MIR101-2 MIR103A2 MIR106AHG MIR1228
MIR1246 MIR1258 MIR1273H MIR1284 MIR1299 MIR1302-3 MIR1303 MIR130AHG MIR133A1HG MIR136 MIR148B MIR153-1 MIR154 MIR155HG MIR1587 MIR181A2HG MIR191 MIR193B MIR193BHG MIR196A1 MIR208B MIR2113HG MIR2114 MIR2276 MIR2278
MIR22HG MIR23A MIR27A MIR297 MIR298 MIR299 MIR3065 MIR3074 MIR3125 MIR3131 MIR3134 MIR3136 MIR3148 MIR3153 MIR3155A MIR3158-2 MIR3178 MIR3189 MIR3192 MIR3193 MIR3199-2 MIR320A MIR320B1 MIR325HG MIR329-1
MIR329-2 MIR338 MIR33B MIR3529 MIR3591 MIR3609 MIR3616 MIR3617 MIR3650 MIR3657 MIR3659 MIR365A MIR3665 MIR3666 MIR3667HG MIR3678 MIR3681HG MIR378B MIR378D2HG MIR378J MIR381 MIR382 MIR384 MIR3912 MIR3913-1
MIR3913-2 MIR3914-1 MIR3922 MIR3926-2 MIR3928 MIR3936 MIR3939 MIR425 MIR4258 MIR4268 MIR4287 MIR4293 MIR4301 MIR4310 MIR4316 MIR432 MIR4324 MIR4418 MIR4421 MIR4422 MIR4422HG MIR4425 MIR4432HG MIR4434 MIR4435-2HG
MIR4437 MIR4444-2 MIR4452 MIR4453HG MIR4455 MIR4458HG MIR4462 MIR4463 MIR4470 MIR4477A MIR4477B MIR4479 MIR4482 MIR4483 MIR4493 MIR4495 MIR4497 MIR449C MIR4502 MIR4503 MIR4510 MIR4514 MIR4519 MIR4521 MIR4522
MIR455 MIR4633 MIR4643 MIR4644 MIR4652 MIR4659A MIR4661 MIR4665 MIR4666A MIR4667 MIR4668 MIR4674 MIR4696 MIR4703 MIR4727 MIR4729 MIR4733 MIR4733HG MIR4734 MIR4737 MIR4749 MIR4757 MIR4760 MIR4774 MIR4778
MIR4779 MIR4780 MIR4797 MIR4799 MIR487B MIR489 MIR495 MIR5003 MIR5008 MIR505 MIR5087 MIR5093 MIR517C MIR5186 MIR5188 MIR5195 MIR519A1 MIR519C MIR520D MIR526A1 MIR545 MIR548AA1 MIR548AL MIR548AW MIR548AY
MIR548BB MIR548H1 MIR548K MIR5580 MIR5588 MIR559 MIR563 MIR567 MIR5684 MIR5687 MIR5695 MIR5696 MIR5698 MIR5702 MIR5705 MIR5708 MIR573 MIR574 MIR575 MIR584 MIR603 MIR6068 MIR607 MIR6070 MIR6077
MIR6081 MIR609 MIR6124 MIR6128 MIR6165 MIR617 MIR629 MIR638 MIR641 MIR642B MIR6500 MIR6515 MIR657 MIR659 MIR670HG MIR6718 MIR6728 MIR6736 MIR6753 MIR6780A MIR6781 MIR6790 MIR6793 MIR6796 MIR6853

Factor: SOX8 (SRY-box transcription factor 8)
